microRNA set: NONHSAG053057
Species: Homo sapiens
Database: miEAA, NPInter mature

microRNAs (11):
hsa-miR-379-3p, hsa-miR-374c-5p, hsa-miR-3529-5p, hsa-miR-539-3p, hsa-miR-409-5p, hsa-miR-369-3p, hsa-miR-300, hsa-miR-196b-3p, hsa-miR-374a-3p, hsa-miR-655-3p, hsa-miR-381-3p
